Myospalax psilurus: curated Gene Ontology annotations
Source: UniProt-GOA
Evidence codes: ISS sequence or structural similarity

mitochondrial inner membrane (cellular component, GO:0005743)
- MT-CYB (Cytochrome b): located in, ISS
